# rhabdoid tumor predisposition syndrome 1

Organism: Drosophila melanogaster
Source: Alliance of Genome Resources disease annotations
Evidence codes: IEA electronic annotation

A rhabdoid tumor predisposition syndrome that has material basis in heterozygous germline mutation in the SMARCB1 gene on chromosome 22q11.

Associated genes (1):
- Snr1 (Snf5-related 1): implicated via orthology, IEA based on SMARCB1 (Hsa)

Identifier: DOID:0070618
Synonyms: Brain Tumor, Posterior Fossa, of Infancy, Familial; RTPS1
Parent terms: is a rhabdoid tumor predisposition syndrome
